Organism: Homo sapiens
Source: miEAA, NPInter mature

microRNAs (8):
- hsa-miR-7-1-3p
- hsa-miR-4315
- hsa-miR-3180-3p
- hsa-miR-374a-3p
- hsa-miR-497-3p
- hsa-miR-100-5p
- hsa-miR-7-2-3p
- hsa-miR-548u

microRNA set: EIF5AL1
